# protein catabolic process

Organism: Arabidopsis thaliana
Source: Gene Ontology annotations
Aspect: biological process
Further genes annotated only to more specific terms: 595
Evidence codes: IBA biological aspect of ancestor; IDA direct assay; IEA electronic annotation; IGI genetic interaction; IMP mutant phenotype; ISS sequence or structural similarity; TAS traceable author statement

The chemical reactions and pathways resulting in the breakdown of a protein by the destruction of the native, active configuration, with or without the hydrolysis of peptide bonds.

Genes annotated directly (31):
- RPN12a (regulatory particle non-ATPase 12A): acts upstream of or within, TAS PMID:11742986
- PAF1 (proteasome alpha subunit F1): acts upstream of or within, ISS PMID:8264533 | involved in, IEA
- RKP (uncharacterized protein): acts upstream of or within, IMP PMID:18005227 | involved in, IMP PMID:18005227; IBA; IEA
- SAP (Transducin/WD40 repeat-like superfamily protein): acts upstream of or within, IMP PMID:27048938
- AT1G65240 (Eukaryotic aspartyl protease family protein): involved in, IDA PMID:27872247
- FUS12 (proteasome family protein): acts upstream of or within, TAS PMID:10782111
- AT3G49150 (F-box/FBD/LRR protein): involved in, IDA PMID:35817767; IBA
- DEG2 (DEGP protease 2): acts upstream of or within, IMP PMID:21668884
- CAM2 (calmodulin 2): acts upstream of or within, TAS PMID:15987637
- RHF2A (RING-H2 group F2A): acts upstream of or within, IGI with RHF1A PMID:18552199
- MEE34 (Mov34/MPN/PAD-1 family protein): acts upstream of or within, TAS PMID:11742986
- AT1G75990 (PAM domain (PCI/PINT associated module) protein): acts upstream of or within, TAS PMID:11742986
- RPN5B (regulatory particle non-ATPase subunit 5B): acts upstream of or within, TAS PMID:11742986
- AT4G24820 (26S proteasome regulatory subunit Rpn7): acts upstream of or within, TAS PMID:11742986
- DEG1 (DegP protease 1): acts upstream of or within, TAS PMID:12376650
- RPN1B (26S proteasome regulatory subunit S2 1B): acts upstream of or within, TAS PMID:16169895 | involved in, IEA
- PTAC12 (plastid transcriptionally active 12): acts upstream of or within positive effect, IMP PMID:25944101
- SGT1B (phosphatase-like protein): acts upstream of or within, IMP PMID:15976272
- CSN6A (COP9 signalosome subunit 6A): acts upstream of or within, TAS PMID:10782111
- SKP2B (RNI-like superfamily protein): acts upstream of or within, IMP PMID:18005227
- AT1G04810 (26S proteasome regulatory complex, non-ATPase subcomplex, Rpn2/Psmd1 subunit): acts upstream of or within, TAS PMID:11742986
- VAR1 (FtsH extracellular protease family): acts upstream of or within, IDA PMID:19767385
- ATS9 (non-ATPase subunit 9): acts upstream of or within, TAS PMID:11742986 | involved in, IEA
- AT5G51740 (Peptidase family M48 family protein): involved in, IDA PMID:28936218
- RPN1A (26S proteasome regulatory subunit S2 1A): acts upstream of or within, TAS PMID:11742986 | involved in, IEA
- AT5G23540 (Mov34/MPN/PAD-1 family protein): acts upstream of or within, TAS PMID:11742986
- DEG14 (Trypsin family protein with PDZ domain-containing protein): acts upstream of or within, IDA PMID:24719325
- AT4G19006 (Proteasome component (PCI) domain protein): acts upstream of or within, TAS PMID:11742986
- RPN10 (regulatory particle non-ATPase 10): acts upstream of or within, TAS PMID:11742986; TAS PMID:9442033
- VAR2 (FtsH extracellular protease family): acts upstream of or within, IDA PMID:19767385
- AT5G36260 (Eukaryotic aspartyl protease family protein): involved in, IDA PMID:27872247

Genes annotated directly: involved in, IBA (89):
AT1G02300, AT3G44090, AT3G57470, AT1G29110, AT3G44810, AT4G14103, AT3G58940, AT3G62430, XCP2, AT3G42770, AT3G59170, AT3G44180, AT3G58880, AT3G19390, AT5G41630, AT2G42720, CEP1, AT3G54940, AT3G59210, AT5G05050, SAG12, AT4G16190, PREP2, AT5G40750, CEP2,
AT3G43960, AT4G23520, RD21B, AT2G42730, AT4G14096, AT1G06260, CLPX, AT2G41790, AT3G58960, AT3G58980, AT3G59270, AT3G54160, AT3G59190, AT5G49840, UCH3, AT2G21430, AT3G58930, ALP, SAF1, AT1G58310, AT4G11310, AT3G58860, AT3G59180, AT5G44970, AT4G01610,
AT2G27420, PREP1, AT4G11320, AT5G17080, AT5G41840, AT3G59160, AT2G34080, CP1, AT1G29080, AT1G56610, AT3G59000, AT1G02305, AT3G44060, AT3G49340, RD21A, AT4G00320, AT3G59250, AT4G22280, AT5G56800, AT3G58910, AT5G41830, AT3G44080, AT3G58920, AT5G44850, AT3G19400,
AT3G59240, AT3G59150, AT1G03720, XCP1, AT3G45310, AT5G35926, RD19, AT1G33360, AT3G59230, AT3G03030, CEP3, AT5G15620, AT3G58900, AT3G59200

Genes annotated directly: involved in, IEA (29):
- PAA2
- LON3 (lon protease 3)
- AT1G68660 (Ribosomal protein L12/ ATP-dependent Clp protease adaptor protein ClpS family protein)
- PAE1 (20S proteasome alpha subunit E1)
- LON2 (lon protease 2)
- PBD1 (20S proteasome beta subunit D1)
- PAF2 (20S proteasome alpha subunit F2)
- AT3G05775 (lon protease-like protein)
- PAG1 (20S proteasome alpha subunit G1)
- AT1G79210 (N-terminal nucleophile aminohydrolases (Ntn hydrolases) superfamily protein)
- PBF1 (N-terminal nucleophile aminohydrolases (Ntn hydrolases) superfamily protein)
- LON1 (lon protease 1)
- PAD1 (20S proteasome alpha subunit PAD1)
- PAD2 (proteasome alpha subunit D2)
- PBC1 (proteasome beta subunit C1)
- PBC2 (20S proteasome beta subunit C2)
- PAB1
- PBG1 (20S proteasome beta subunit G1)
- PBE1 (20S proteasome beta subunit E1)
- PAA1
- LON4 (lon protease 4)
- PBB1 (N-terminal nucleophile aminohydrolases (Ntn hydrolases) superfamily protein)
- PBB2 (20S proteasome beta subunit PBB2)
- PBD2 (20S proteasome beta subunit D2)
- AT3G26340 (N-terminal nucleophile aminohydrolases (Ntn hydrolases) superfamily protein)
- AT4G15165 (N-terminal nucleophile aminohydrolases (Ntn hydrolases) superfamily protein)
- PBA1 (N-terminal nucleophile aminohydrolases (Ntn hydrolases) superfamily protein)
- PAE2 (20S proteasome alpha subunit E2)
- PAC1 (20S proteasome alpha subunit C1)

Genes annotated directly: involved in, IEA; IBA (4):
GAMMA-VPE, DELTA-VPE, ALPHA-VPE, BETA-VPE

Identifier: GO:0030163
Synonyms: cellular protein breakdown; cellular protein catabolic process; cellular protein catabolism; cellular protein degradation; protein breakdown; protein catabolism
Parent terms: is a macromolecule catabolic process; is a protein metabolic process
Child terms with annotated genes: protein quality control for misfolded or incompletely synthesized proteins (22); glycoprotein catabolic process (3); PSII associated light-harvesting complex II catabolic process (8); proteasomal protein catabolic process (323); modification-dependent protein catabolic process (575)
